hsa-miR-367
Homo sapiens, Harmonizome dataset TargetScan Predicted Nonconserved microRNA Targets

microRNA 367. microRNAs (miRNAs) are short (20-24 nt) non-coding RNAs that are involved in post-transcriptional regulation of gene expression in multicellular organisms by affecting both the stability and translation of mRNAs. miRNAs are transcribed by RNA polymerase II as part of capped and polyadenylated primary transcripts (pri-miRNAs) that can be either protein-coding or non-coding. The primary transcript is cleaved by the Drosha ribonuclease III enzyme to produce an approximately 70-nt stem-loop precursor miRNA (pre-miRNA), which is further cleaved by the cytoplasmic Dicer ribonuclease to generate the mature miRNA and antisense miRNA star (miRNA*) products. The mature miRNA is incorporated into a RNA-induced silencing complex (RISC), which recognizes target mRNAs through imperfect base pairing with the miRNA and most commonly results in translational inhibition or destabilization of the target mRNA. The RefSeq represents the predicted microRNA stem-loop. [provided by RefSeq, Sep 2009] (NCBI Entrez Gene Database, 442912)

Link: http://www.targetscan.org/cgi-bin/targetscan/vert_70/targetscan.cgi?mirg=hsa-miR-367
Set type: microRNA
Association: target gene-microRNA associations predicted using nonconserved miRNA seed sequences
Measurement: association by computational motif search

Genes (185):
ZFAND1, ZNF230, COX20, SLC25A16, ADGRF2P, ASPH, FAAH2, ZNF721, FAM24A, ACTC1, SLC38A11, MTFMT, CABS1, TMSB4Y, MKRN2, SLC52A1, PBLD, HES2, NAT8B, TMEM267, GPBP1L1, MAGEC2, UCHL5, MFF, SLC6A17,
MMP10, TRIP13, PGBD2, TCFL5, SLC25A45, PPM1D, IRF1, PRR27, PSMD5, CCDC89, ME1, SCD5, CHM, GLUL, KLK12, ANP32E, CCDC186, LOC100130705, AADACL3, IBSP, IL33R, LRRC8D, RNF187, SGPP1, SLC39A8,
PTGFR, SMIM5, AIDA, PDE1A, LRRC1, ZNF595, TSTD2, CHKA, ANO3, MMAA, P2RY13, GHSR, MSR1, GAA, CCR9, SYNPO2, ZBED8, TRIM6, ACADL, SLC11A2, SLC5A12, BTLA, TNFRSF13B, IL36B, SLC10A7,
KLRF1, SMIM43, BPHL, PRSS12, CDKL4, ZNF492, DLGAP2, TRIP11, S1PR3, TMEM74, IFIT2, KIAA0825, CRHBP, EMB, SNX18, MPZL2, SVIP, DPY30, LRRC38, VASH2, PAXIP1, FHL2, MOAP1, SYPL1, YWHAZ,
MRPL17, GHR, CES5A, LRP1B, DEUP1, OSGIN2, C7orf25, CDH10, HDAC9, RPE65, ZNF17, SLC39A12, PAPSS2, CXCL5, SLC5A7, TM2D2, ASB5, ARFGEF1, CHD2, NOM1, PGAM4, ODAPH, TRIM36, ABLIM2, ZNF804A,
YIPF4, NCBP1, MED19, HBS1L, ZNF264, AXDND1, CCDC144A, CLEC3A, STEAP4, CTCFL, TMPRSS11B, CNDP1, PRAMEF1, TBC1D8B, RSRC1, ZNF805, RNF2, ESCO1, DMRT1, PTPN22, TET2, GPD2, DYNLT5, RAPGEF3, CNKSR2,
PCSK6, XG, ZNF706, ZNF98, DIDO1, TESK1, SNTB1, NRAS, MBLAC2, VPS36, MAST3, TRHDE, NEK7, ARHGAP24, STEAP2, TENM1, NEMP1, GOLGA8B, KATNIP, MARF1, EDRF1, TENT5A, ZNF716, CETN1, COL19A1,
ARL2BP, RPL22L1, GTF3C4, HS3ST5, MRS2, TMEM154, KMO, HNMT, ZNF530, SMU1
